microRNA set: Fam198b
Species: Mus musculus
Database: miEAA, miRTarBase mature

microRNAs (17):
- mmu-miR-669c-5p
- mmu-miR-1199-5p
- mmu-miR-5135
- mmu-miR-713
- mmu-miR-541-5p
- mmu-miR-1195
- mmu-miR-3089-5p
- mmu-miR-3082-5p
- mmu-miR-742-3p
- mmu-miR-804
- mmu-miR-876-5p
- mmu-miR-1929-5p
- mmu-miR-759
- mmu-miR-5113
- mmu-miR-126a-5p
- mmu-miR-139-5p
- mmu-miR-1197-3p
